# BL3199 (SIRT2)

Organism: Homo sapiens
Source: Harmonizome dataset NURSA Protein Complexes
Set type: protein complex
Association: protein-protein complex associations by identification of protein in complex recovered using IP-MS
Measurement: protein complex by immuno-precipitation followed by mass spectrometry

Genes (116):
- ACTC1 (actin alpha cardiac muscle 1)
- ACTG1 (actin gamma 1)
- AGPS (alkylglycerone phosphate synthase)
- ANLN (anillin, actin binding protein)
- ARHGEF2 (Rho/Rac guanine nucleotide exchange factor 2)
- ARHGEF6 (Rac/Cdc42 guanine nucleotide exchange factor 6)
- ARHGEF7 (Rho guanine nucleotide exchange factor 7)
- C4B (complement C4B (Chido/Rodgers blood group))
- CAD (carbamoyl-phosphate synthetase 2, aspartate transcarbamylase, and dihydroorotase)
- CAT (catalase)
- CCAR1 (cell division cycle and apoptosis regulator 1)
- CCAR2 (cell cycle and apoptosis regulator 2)
- CCT5 (chaperonin containing TCP1 subunit 5)
- CLASP2 (cytoplasmic linker associated protein 2)
- CNOT1 (CCR4-NOT transcription complex subunit 1)
- CNOT3 (CCR4-NOT transcription complex subunit 3)
- CSE1L (chromosome segregation 1 like)
- DCD (dermcidin)
- DCTN1 (dynactin subunit 1)
- DDB1 (damage specific DNA binding protein 1)
- DDIT4 (DNA damage inducible transcript 4)
- DDX17 (DEAD-box helicase 17)
- DDX3Y (DEAD-box helicase 3 Y-linked)
- DDX46 (DEAD-box helicase 46)
- DDX5 (DEAD-box helicase 5)
- DIDO1 (death inducer-obliterator 1)
- DNM2 (dynamin 2)
- DPY30 (dpy-30 histone methyltransferase complex regulatory subunit)
- DSG1 (desmoglein 1)
- DSP (desmoplakin)
- DYNLL2 (dynein light chain LC8-type 2)
- EXOSC4 (exosome component 4)
- EXOSC6 (exosome component 6)
- FAM13A (family with sequence similarity 13 member A)
- FHL3 (four and a half LIM domains 3)
- FNTA (farnesyltransferase, CAAX box, subunit alpha)
- GATAD2B (GATA zinc finger domain containing 2B)
- GIGYF2 (GRB10 interacting GYF protein 2)
- GIT1 (GIT ArfGAP 1)
- GIT2 (GIT ArfGAP 2)
- GTF2I (general transcription factor IIi)
- GTF3C2 (general transcription factor IIIC subunit 2)
- HCFC1 (host cell factor C1)
- HDAC1 (histone deacetylase 1)
- HDAC6 (histone deacetylase 6)
- HDLBP (high density lipoprotein binding protein)
- HIRA (histone cell cycle regulator)
- HLTF (helicase like transcription factor)
- HNRNPK (heterogeneous nuclear ribonucleoprotein K)
- HNRNPU (heterogeneous nuclear ribonucleoprotein U)
- HSP90AA1 (heat shock protein 90 alpha family class A member 1)
- HSP90AB1 (heat shock protein 90 alpha family class B member 1)
- HSPA1B (heat shock protein family A (Hsp70) member 1B)
- HSPA1L (heat shock protein family A (Hsp70) member 1 like)
- HSPA2 (heat shock protein family A (Hsp70) member 2)
- HSPA5 (heat shock protein family A (Hsp70) member 5)
- HSPA6 (heat shock protein family A (Hsp70) member 6)
- HSPA8 (heat shock protein family A (Hsp70) member 8)
- HSPB1 (heat shock protein family B (small) member 1)
- IQGAP1 (IQ motif containing GTPase activating protein 1)
- KIF11 (kinesin family member 11)
- KIF23 (kinesin family member 23)
- KIFC1 (kinesin family member C1)
- LMNA (lamin A/C)
- LYZ (lysozyme)
- MAD1L1 (mitotic arrest deficient 1 like 1)
- MATR3 (matrin 3)
- MDC1 (mediator of DNA damage checkpoint 1)
- MKI67 (marker of proliferation Ki-67)
- MSH6 (mutS homolog 6)
- NACC1 (nucleus accumbens associated 1)
- NOLC1 (nucleolar and coiled-body phosphoprotein 1)
- NONO (non-POU domain containing octamer binding)
- NUMA1 (nuclear mitotic apparatus protein 1)
- PARP1 (poly(ADP-ribose) polymerase 1)
- PCBP1 (poly(rC) binding protein 1)
- PCBP2 (poly(rC) binding protein 2)
- PDXP (pyridoxal phosphatase)
- PIAS2 (protein inhibitor of activated STAT 2)
- POLR1C (RNA polymerase I and III subunit C)
- PTBP1 (polypyrimidine tract binding protein 1)
- PUM1 (pumilio RNA binding family member 1)
- RAB33B (RAB33B, member RAS oncogene family)
- RACGAP1 (Rac GTPase activating protein 1)
- RAD50 (RAD50 double strand break repair protein)
- RAVER1 (ribonucleoprotein, PTB binding 1)
- RFC1 (replication factor C subunit 1)
- RFC2 (replication factor C subunit 2)
- RIF1 (replication timing regulatory factor 1)
- RPL11 (ribosomal protein L11)
- RPRD2 (regulation of nuclear pre-mRNA domain containing 2)
- RPS27A (ribosomal protein S27a)
- SEPTIN9 (septin 9)
- SFPQ (splicing factor proline and glutamine rich)
- SIRT2 (sirtuin 2)
- SMARCA5 (SNF2 related chromatin remodeling ATPase 5)
- SMC2 (structural maintenance of chromosomes 2)
- SMC3 (structural maintenance of chromosomes 3)
- TARDBP (TAR DNA binding protein)
- TNIP1 (TNFAIP3 interacting protein 1)
- TOP2A (DNA topoisomerase II alpha)
- TRIM28 (tripartite motif containing 28)
- TRIP13 (thyroid hormone receptor interactor 13)
- TUBA1B (tubulin alpha 1b)
- TUBA1C (tubulin alpha 1c)
- TUBA3E (tubulin alpha 3e)
- TUBB (tubulin beta class I)
- TUBB2A (tubulin beta 2A class IIa)
- TUBB4B (tubulin beta 4B class IVb)
- TUBB6 (tubulin beta 6 class V)
- U2AF1 (U2 small nuclear RNA auxiliary factor 1)
- U2SURP (U2 snRNP associated SURP domain containing)
- UBA52 (ubiquitin A-52 residue ribosomal protein fusion product 1)
- VIM (vimentin)
- XPO1 (exportin 1)
- ZBED1 (zinc finger BED-type containing 1)
